# GOBP_LIPID_METABOLIC_PROCESS

Organism: Mus musculus
Source: MSigDB 2026.2.Mm, GO biological process

lipid metabolic process

Members (1427):
Spata18 Nfkb1 Tm6sf2 Cideb Smpd3 Atg7 Naa40 Pik3cd Schip1 Rbp1 Fads1 Alox12e Scd3 Mecr Ggt5 Cyp2j8 Hsd17b3 Dhh Blvra Gpx4 Srd5a1 Sult2a3 Gps2 Mtmr9 Pla2g2e
Nr1h5 Fabp5 Tmem135 Pnpla6 Dgkb Plpp4 Shh Mtmr4 Peds1 Sik2 Sh3yl1 Fitm1 Sptssa Pnpla8 Foxa2 Bglap2 Plaat3 Malrd1 Gpld1 Plcd1 Fgf15 Scp2 Acsbg1 Pip5k1b Disp3
Tmem68 Plin1 Tiparp Tpk1 Pla2g15 Akr1b10 Oxct2b Ajuba Serpina12 Cyp27a1 Dgat1 St8sia6 Hps1 Gdpd4 Hsd11b2 Ces1f Chrm5 Thrb Nr3c1 Fabp3 Lpcat2b Myo5a B4galt4 Plppr1 Mecp2
Pla2g7 Acer2 Dpm1 Mid1ip1 Selenoi Sox9 Pigh Cyp4f14 Lipf Mogat1 Lipa Cidec St3gal1 Fdft1 Sh3glb1 Ocrl Scd4 Atp5f1b Gzmb Acad8 Tcf7l2 Cidea Faah Nfe2l1 Ip6k1
Klhl25 Adipor2 Abca4 Apoa4 Dnajc15 Tafazzin Lpin3 Acsf2 Pip5k1c Igf1 Dab2 Lcat Ptgr1 Cyp11b1 Abhd16a Gpaa1 Rpe65 Pld2 Acsl5 Sult2a4 Alox8 Acbd7 Edn1 Plpp1 Ugt1a2
Ncoa2 Plpp3 Hsd3b7 Cyp2d11 Acsm2 Etfa Acbd5 Agtr1a Prkaca Cyp24a1 Cyp8b1 Pnpla1 Serinc5 Cyp2j11 Pctp Rnf213 Cyp2b13 Hsd17b11 G6pdx Endou Dgke Naglu Etfbkmt Acly Srebf2
Cyp3a44 Casp7 Ep300 Stard5 Apoa1 Pla2g2c Arsa Lamp3 Acads Pla2g1b Plch2 Idi2 Gstp2 Rdh12 Pam Agpat1 Dram1 Mfsd2a Pcyt2 Mir214 Ugt2b5 Cacna1h Gba1 Apol6 Sf1
Sigmar1 Serinc1 Akr1c12 Hsd17b10 Pnpla7 A4galt Baat Tm7sf2 Apoe Lyst Sult2a5 Acot8 Cnr1 Cyp2d22 A3galt2 Pik3c2a Gal3st1 Slc27a6 Prox1 Prkaa1 Pla2g3 Adra2a Pik3cb Adh4 Elovl6
Acaa1a Dolk Acsl3 Plagl2 Plppr4 Dbi Ces2g Chst10 Htr2c Gnai1 Neu2 Pcx Acsbg3 Fmc1 Elovl1 Pdpr Alox15 P2rx1 Cmtm2a Sirt1 Dgat2l6 Gstm7 Mlycd Dpep1 Ptgds
Akr1cl Crh Tysnd1 Aoah Plcl2 Pmvk Apobec1 Abca3 Acer1 Dhrs2 Tnfaip8l3 Pigb Tsku Bmpr1b Pla2g4d Pnpla2 Gnb3 Lrp1 Porcn Plcl1 Angptl8 Cyp2j5 Inpp5e Atp5f1a Slc27a4
Rdh8 Abca5 Sacm1l Rgr Snai1 Mtln Cyp2c37 Ugt2a2 Smpdl3b Hsd3b5 Cyp2r1 Sec14l2 Dhrs4 Gsta1 Tnxb Obp2a Smpd1 Fabp1 Ugt1a6a Ugt8a Pigv Cyp2c39 Itpkb Acot7 St6galnac1
Ttc7b Isx Alms1 Gal3st3 St6galnac3 Pla2g4b Acsl1 Dhdds Galr2 Dagla Pip4p1 Egr1 Acox3 Hadhb Aldh1a7 Gdpd2 Filip1l Cyp2j6 Lipc Cyp4a14 Agtr1b Elovl2 Fgf21 Fads3 G6pd2
Acsl6 Hmgcl Cyp4f18 Plin3 Pnlip Rora Lmf1 Hacd3 Cln8 Gh Adh5 Pla2g5 Sftpb Pld1 Mvd Nudt8 Cyp3a25 Ddhd2 Ace2 Paqr3 Bcl11b Ces2e Dpep2 Crat Asah1
Arf1 Gk5 Gm8978 Ptgs1 Nkx1-1 Tnfsf4 Cga Ccdc93 Mlst8 Ormdl3 Acat2 Gal Cyp2c50 Cnpy4 Rdh5 Pigyl Qki Agk Pigs Gpat2 Cyp4a29 Pde8b Cyp2j12 Sik1 Rptor
Cbr4 Agps Rdh1 Ncor1 Naaa Eci2 Ahr Map7 Pigu Apoa5 Kpnb1 Sult2a6 Grpel2 Cds1 Pdk1 Wnt4 Ugt1a6b Nucb2 Cyp2c54 Rdh10 Pgp Alox12 Abcd1 Star Abhd6
Htr2b Tecrl Cyp4a31 Nsdhl Abca1 Them4 Tmem150a Akr1b7 Mgst2 Itpka Ipmk Lonp2 Cyp4v3 Lipo3 Hsd17b1 Gimap6 Cyp2j7 Cyp2j9 Enpp1 Cyp2c40 Comt Prf1 Cds2 Ivd Lclat1
Etfdh Dpm3 Cwh43 Lpcat3 Ankrd26 Mogat2 Tlcd3b Cyp2b23 Erbb4 Pyurf Prkg1 Rorc Fitm2 Cd2ap Abcb11 Rictor Gba2 Plcg2 Gc Ptges Inpp5b Plpp5 Adm Mapk9 Erfe
Neu4 Pde3b Slc25a17 Akr1c14 Pisd Flvcr2 Plekha8 Gdpd1 Dhcr24 Igf2 Trex1 Acer3 Rdh14 Fads6 Mup1 Mif Gstm2 Abhd5 Uvrag Aldh1a2 Ddhd1 Vapa Rab38 Plcz1 Dhrs7
Ces1h Hacd1 Pigl Lrcol1 Acsm1 Agpat4 Rbp4 Apod Cyp3a57 Plcd4 Agt Cyp2d10 Ndufs6 Abca12 Fgf1 Plp1 Gpr39 Pgap2 Pgap4 Cftr Abcg1 Pikfyve Dhrs9 Gsdmd Awat1
Kcnma1 Hsd17b7 Slc16a11 Cyp2c55 Cnep1r1 Fgfr4 Aldh8a1 Plscr1 Stat5b Acp6 Hpgds Sdr42e1 Lipk Tmx1 Flvcr1 Lpcat2 Crot Alk Rdh7 Mtm1 Acnat1 Dhrsx Soat1 Eci3 Mboat2
Itgb8 Lipo4 Dgkd Vac14 Plpp2 Esr1 Dkkl1 Ces2a Lias Chkb Abhd11 Cyp26c1 Dgka Impa2 Dhrs11 Hnf1a Mtmr1 Oxct1 Plpp6 Lipo1 B3galt4 Sptlc1 Ephx2 Mboat1 Fmo1
Acad10 Il1a Cpt2 Dld Atp1a1 Bloc1s6 St3gal2 Apoc2 Slc45a3 Zbtb20 Sult1e1 Rdh19 Paqr4 Mvk Bmp5 Acadl Plb1 Cerk St3gal6 Angptl4 Cers5 Pla2g6 Afp Cyp2c38 Hmgcs2
Gpcpd1 Cartpt Gal3st4 Adhfe1 Cyp3a59 Oxsm Nus1 Id2 Akr1c6 Sult1a1 Ppard Ttc7 Cd74 Aadac Slc22a4 Mup4 Ltc4s Cert1 Dpm2 Far1 St6galnac6 Retsat Cpt1a Mir423 Cygb
Sphk1 Psap Dhrs3 Cyp2c23 Cyp3a16 Cyp2u1 Gdpd3 Fam135a Pank2 St6galnac5 Ccnc Fkrp Pik3r5 Cav3 St8sia4 App Gpat3 Abcd3 Cyp51 Cyp26a1 Plaat1 Oxct2a Nr1d2 Fabp4 Acad12
Bbs1 Apob Gbgt1 Prkce Alox12b Smpd4 Cyp2c67 Prpf19 Cop1 B4galt3 Cyp2e1 Cept1 Pcyt1a Abca8b Stard6 Cyp11b2 Pik3r1 H6pd Cyb5a Mup11 Alkbh7 Pik3c2g Pak4 Cyp2a12 Mtmr3
Tmem43 Eif2ak3 Elovl4 Rest Fut4 Ldlr Fmo5 Prlh Apoc1 Il1b Adrb3 Plch1 Npc1 Pibf1 Ptdss2 Pigq Lipi Ppp1ca Cyp2a5 Ptpmt1 Ggcx Cyp7b1 Sult2a7 Twist1 Hcar2
Sirt3 Acsbg2 Mboat7 Nr5a2 Gstp3 Slc30a5 Rubcnl Pla2g4a Abcg4 Acadm Ahdc1 St8sia3 Gm2044 Auh Zpbp2 Pip5k1a Fabp6 Aqp8 Plcxd3 Creb1 Igf1r Med1 Ces1a Marchf6 Tbxas1
Arv1 Abhd2 Sult2b1 Zfp92 Dcaf5 Prkag2 Saa1 Cthrc1 Mmut Pik3ca Neu3 Sorbs1 Cyp2t4 Acox2 Edn2 Dhrs7l Crk Bco1 Fdps Aspg Faxdc2 Akr1b8 Lep Ugcg Acoxl
B4galt5 Sgpp2 Plppr2 Mtor Ins2 Hdhd5 Sptlc2 Prdx6 Casp1 Amacr Etnk1 Pigt Cryl1 Samd8 Ces2b Lss Cyp2c70 Ctdnep1 Adora2b Gzmc Errfi1 Eci1 Enpp6 Etfb Fgf23
Aig1 Mgst3 Ces1d Abcg2 Lactb Pdgfra Wdtc1 Acot6 Neu1 Gpr82 Ces1b Synj2 Lrat Cyp2w1 Degs2 Jmjd1c Pigk Far2 Kit Fmo4 Mtmr2 Adtrp Irs1 Ormdl1 Lct
Pgap3 Pex5 Cyp1a1 Ehhadh B3galt1 G6pc1 Hsd17b6 Pdss1 Sgms1 Galc Gusb Gpat4 Pik3cg Adh7 Agpat5 Prdx6b Glb1 Plppr5 Sirt6 Lsr Ugt2a3 Acot2 Pigc Lipo2 Hsd3b6
Hsd3b4 Pdgfb Pcsk9 Bco2 Adora1 Mcat Pmp22 Mup5 Helz2 Dnajc19 Srd5a3 Pla2g2d Naga Mlxipl Mc2r Hsd17b4 Acox1 Pgs1 Cyp2c69 Ceacam1 Hsd17b12 Psapl1 Gnpat Acss2 Ins1
Fech Hycc1 Zfp69 Acacb Abcd4 Idh1 Bpnt2 Ch25h Cyp2b10 Dkk3 St6galnac4 Echdc2 Cyp4f15 Pip4p2 Hrh1 Kdsr Abcc1 Gper1 Pparg Abhd12 Srsf1 Gimap5 Ptgr2 Serinc2 Cyp3a11
Ip6k2 Cat Lpcat1 Mbtps2 Hsd11b1 Umod C1qtnf9 Lpcat4 Samd1 Nceh1 Cdipt Rgn Il4 Tm9sf2 Rarres2 Ttc39b Rdh16 Them5 Tnfrsf1a Cyp4a32 Dgat2 Gpihbp1 Zmpste24 Fdx1 B4galt1
Tamm41 Per2 Srebf1 Abhd15 B3gnt5 Abca7 Smpd5 Elovl3 Sdr9c7 Phb2 Il6st Hacl1 Dgkq Acadvl Pdss2 Slc16a1 Ugt2a1 Bckdha Ces2f Adh6b Inpp5f Ednrb Alox5 Sptlc3 Hsd17b13
Nkx2-3 Pgap1 Avpr1a Pdgfa Cyp4a12a Plcxd1 Apoh Acaca Cerkl Ugt1a9 Ugt2b34 Cyp2d9 Adipor1 Hsd3b1 Aloxe3 Ifng Pi4k2a Scarb1 Echdc3 Fut9 Pex7 Atf2 Ankrd23 Aplp2 Pon1
Pla1a Anxa1 Crls1 Pitpnm1 Hps6 Fgl1 Adgrf5 Eef1a2 Gm16364 Plce1 Fgfr1 Dbt Cyp2d34 Drd3 Plekha1 Crtc3 Acsm5 Plcxd2 Acsm3 B4galt6 Aldh1l2 Appl2 Mboat4 Htr2a Gpr146
Mcrip2 Ech1 Pign Ptgs2 Nme2 Ppt1 Scly Sgms2 Akt1 Scnn1b Cdk8 Oc90 Cyp4b1 Akr1c13 Cln6 Chpt1 Thrsp Pten Cyp2f2 Gdpd5 Inpp4a Lpin2 Stub1 Cyp46a1 Mgll
Ces2c Akr1c20 Clcn2 Acss1 Acot12 Cers4 Tspo Lipn Fads2b Inpp5j Cyp7a1 Fdxr Cyp2c29 Pigg Sgpp1 Lrp5 Plaat5 Adh6a Bbs4 Dctn6 Gdf15 Cyp3a41a Gpx1 Hao2 Cers2
Prkar2b Cyp2j13 Proca1 Coq2 Fmo2 Bckdhb Hexb Enpp2 Alox5ap Slc27a1 Synj1 Hmgcll1 Acaa1b Dhrs7b Rdh16f2 Slc27a2 Becn1 Scd2 Capn2 Apobr Ebp Stard4 Erlin1 Phyh Nr1h2
Serac1 Sphk2 Nphp3 Chlsn Cyp4f39 1600014C10Rik Cyp2c66 Bscl2 Macroh2a1 Pla2g10 Acsl4 Ndufab1 Acsf3 Spns2 Bmp6 Pnpla3 Pomc Cyp2c68 Plcb3 Wnt10b Stard7 Mtmr6 Nr1d1 Echs1 Lpgat1
Il1rn Plcg1 Sccpdh Sctr Serpina6 Atp8b1 St8sia1 Hsd3b2 Soat2 Nr0b1 Gm6993 Acot3 Liph Ddx20 Pla2g12a Dgkk Ubr4 Lipt2 Ccdc3 Sel1l Prxl2b Hpgd Fshb Acot4 Sesn2
Gstm1 Lpin1 Avp Gpr180 Npc2 Ttr Lypla2 Aldh3a2 Pccb Cyp1b1 Abhd8 Inpp4b B4galnt1 Pex2 Abca2 Apoa2 Cyp21a1 Abhd4 Scap Ces1c Bdh2 Pla2g2f Hexa Elovl7 Crppa
Mapk14 Mapk1 Pitpnc1 Ywhah St8sia2 Sirt4 Pla2g12b Opa3 Ugt1a1 Inpp5k Ghsr Efr3b Bpnt1 Cers1 Chp1 Mbtps1 Ptges3 Plcb2 Cers6 Stard3 Cpt1c Tbl1xr1 Slc37a4 Ugt2b1 Prkcd
Hnf4a Ptges2 Degs1l Pla2g4f Cyp11a1 Prmt3 Plin5 Cyp4f40 Bmp2 Fabp2 Smg1 Pigw Gk Rbp2 Cpt1b Pik3c3 Ebpl Dgkh Hsd17b8 Akr1d1 Crebl2 Hao1 Thra Acsm4 Trib3
Cbr1b C3 Pip5kl1 Mup3 Gltp Inpp5a Gm2a Smpd2 Lcn5 Pdk4 Lpl Gal3st2 Abcc2 Abca8a Asxl3 Ces1g Brca1 Dbil5 Cyp1a2 Tnf Pdk3 Fasn Dgkg Akr1b1 Pi4k2b
B3galt2 Pdk2 Ptgis Sdr16c5 Slc22a13 Ptpn11 Nudt19 Spp1 Sult2a2 Kat5 Pi4kb Gde1 Cyp39a1 Erlin2 Fam120a Lhcgr Inhba Fam135b Fut1 Ilvbl Pgk1 Inpp5d Pik3c2b Bax Adipoq
Cyp2b19 Ormdl2 Pm20d1 Plcb1 Pip4k2c Acot9 Acnat2 Trpv1 Sco1 Rdh13 Ggps1 Cyp2b9 Lipm Ppargc1a Pxmp4 Cyp2s1 Npy1r Gk2 Pdpn Tecr Atg14 Ppara Ptprq Bltp1 Apoc3
Mtmr7 Hadha St3gal4 Blvrb Dgki Cyp27b1 Gimap3 Dhcr7 Golm1 Mttp Pigf Pck1 Hsd3b9 Pld6 Abcc9 Pip4k2a Por Ptdss1 Gstm4 Acot11 Pigm Aldh1a1 Avil Ube3c Fads2
Ces2h Agmo Cyp4a30b Pigp Apof Piga Mup2 Cav1 Plppr3 Nkx2-1 Hsd3b3 Slco1a1 Plcd3 Osbp Cyp4a12b Msmo1 Pigz Kat2b Cers3 Agpat2 Slco1a6 Acadsb Npc1l1 Degs1 Insig1
Hycc2 Pip4k2b Pnpla5 Ccn1 Daglb Plaa Lrp10 Olah Hcar1 Sgpl1 Cyp2d26 Tmem38b Ugt1a8 Napepld Gata6 Lipg Aasdh Sult2a1 Acad9 Ces1e Fancd2os Gal3st2c Ephx1 Lipe Cyp19a1
Abhd3 Rdh11 Zranb1 Aox1 Pla2g4e Gla Armc5 Cyp3a13 Cln3 Mppe1 Stat5a Cyp26b1 Plcb4 Nudt7 Akr1c19 Prkaa2 Etnppl Zfp750 Mir199a-2 Cebpa Adh1 Slc27a3 Ucp3 St3gal3 Nr1h4
Clstn3 Ip6k3 Pitpnm2 St8sia5 Srd5a2 Nr1h3 Atp6v1b1 Gulp1 Insig2 Eif6 Snca Pla2g4c Pecr Asah2 Enpp7 Igfbp7 C1qtnf2 Kif12 Cyp2a4 P2rx7 Nme1 Pcyt1b Crem Sult2a8 Cbr1
Kbtbd2 Hacd4 Ccdc92 Abhd12b Itpkc Akr1c18 Abhd16b Inpp1 Sc5d Slc27a5 Cyp4a10 Pi4ka Acaa2 Angptl3 Slc35c1 Lepr Vps54 Abca17 Dapl1 Sirt2 Hsd17b2 Pex13 Cyp2c65 Idi1 Fgf7
Cyp17a1 Gcdh Mfsd8 Impa1 Inppl1 Snai2 Pik3r4 Dgkz Bckdk Lbr Abcd2 Aacs Akr1c21 Gpd1 Pigx Trem2 Crabp2 Agpat3 Scd1 Gprc6a Acat1 Isyna1 Cel Clps Fut7
Tmem86b Agap2 Dio2 Aldh1a3 Hadh Awat2 Bglap Ptges3l Ceacam2 Pnliprp2 Oma1 Cps1 Pnliprp1 Pigo Apon Hmgcs1 Clpsl2 Rdh9 Akt2 Cp Acot5 Fa2h Atm Pdp1 Sorl1
Crkl Sdr42e2 Chka Acad11 Pemt Irs2 Hacd2 Hint2 Elovl5 Acot1 Gfi1 Decr1 Gstp1 Hsdl1 Sqle Gip Decr2 Etnk2 Cd36 Hmgcr Sct Afap1 Echdc1 Gpam Ugt1a7c
Sptssb Fig4

Exact source: GO:0006629
